Set: Mangostin TTD 00009117
Species: Homo sapiens
Database: Enrichr library DSigDB
Set type: genes related to a drug: targets, kinase assay hits, perturbation signatures and literature links
Resource: http://tanlab.ucdenver.edu/DSigDB/DSigDBv1.0/

Genes (15):
ALOX12 STK33 ALOX15B ALOX15 MDM2 CYP2D6 TDP1 HPGD USP2 MAPT HSD17B10 CYP2C9 CYP1A2 TP53 CYP2C19
